# MBD6 (methyl-CpG binding domain protein 6)

Organism: Homo sapiens
Source: ChEA3 tissue library, muscle
Content: genes co-expressed with the factor in samples of this tissue

Co-expressed genes (300):
KMT2B, GGA3, GIGYF1, CLASRP, PRR12, ANAPC2, CHERP, INTS11, FBRSL1, CIZ1, KAT2A, PTPN23, SYVN1, SETD1A, LRCH4, TAF1C, FBRS, TJAP1, CNOT3, ZNF692, INPP5E, ULK1, ATN1, FAM193B, SYMPK,
NPRL3, CRTC1, SETD1B, CTDSP1, SH2B1, TMEM8B, CPSF7, SF1, AGAP2, RANBP10, DTX3, WASH2P, ZMIZ2, PTOV1, TMEM175, WBP2, CCDC97, RP11-274B21.4, VAMP2, INO80E, SLC26A10P, PPIL2, NCOR2, ZNF384, CXXC1,
CTDSP2, AC093838.4, RFX1, CRTC2, RXRB, RAB11B, PELP1, ABTB1, RP11-274B21.3, TSC2, SRCAP, WASH3P, CDK11B, BICRA, USP21, TMEM94, TAB1, CASC3, UBALD1, ZC3H3, FHIP2B, REXO1, SP2, TMEM86B, USP20,
WASH6P, PCIF1, MED25, RNPEPL1, ENGASE, SAFB, POM121, SCAF1, ANO8, TBC1D10B, WASH7P, EPN1, FIZ1, PHF1, CAMTA2, MAU2, YJEFN3, RANBP3, CIC, RERE, ZNF276, TBC1D17, SLC35E2B, RGL2, ZFAND3,
CCDC92, BRD4, MARCHF9, ZNF444, CSNK1D, PIDD1, TUT1, ACAP3, ASIC3, HDAC10, GSK3A, RAPGEFL1, DUS1L, GRK2, DNAJC4, DMAP1, SNRNP70, ZFTRAF1, SIN3B, ARHGAP33, SPPL2B, MGRN1, AHDC1, AKT1S1, MARK2,
CCDC154, SRRM2, PHF2, MED16, DLGAP4, TBC1D13, MT-ND1, CASKIN2, XAB2, PRCC, NFIC, MAP2K7, HNRNPUL2, DCAF15, ACTMAP, FO538757.1, RP11-231C14.4, SAP25, ZNF362, TAF4, SLC2A4RG, SHARPIN, YJU2B, RASGRP2, TNK2,
PILRB, MAN2C1, SELENOO, APBB3, SCRIB, HEXD, CARM1, SH3GLB2, SUFU, MARK4, ATP6V0C, BAG6, ADAMTS13, TSNARE1, NHERF2, CC2D1A, ULK3, TMEM109, TPCN1, CDK11A, POLL, UNK, RNF44, SCNN1D, LENG8,
FLYWCH1, RNF167, NOXA1, PDE4A, MT-ATP6, PRPF40B, SYNGR1, DENND4B, DGKZ, RP11-949J7.8, FHIP1B, FAM229A, ZSWIM9, TAFAZZIN, MAP7D1, LGI4, NPEPL1, ZBTB7A, ZNF865, ZNF316, DNM2, VEGFB, DNAJB2, TAF6, SDR39U1,
KRI1, ATXN2L, CDIP1, MT-ND2, TCEA2, TEPSIN, NAA80, POM121C, MT-ND4, COASY, SLC25A28, HSF4, MED24, SORBS3, TESK1, DAB2IP, INTS15, PEX14, ZNF862, HCFC1, RALGDS, BTBD2, CEP131, EXD3, BRPF3,
RFNG, TMEM201, MLLT6, ZDHHC8, CTDNEP1, ZNF777, LIME1, CCDC124, MIB2, PKDCC, QTRT1, SF3A2, RIPOR1, PRKACA, TTC31, KLC2, GIT1, LDB1, ATG2A, CCDC22, SAFB2, CTF1, TELO2, FRS3, TLE5,
CCER2, FAM234A, ZER1, MEF2D, ATG9A, RTEL1-TNFRSF6B, RAB40C, RP11-384K6.6, NFIX, BCL9L, DDX51, MLST8, BRD3, SLC35A4, PMVK, CHMP4B, CBFA2T3, PNPLA2, INTS1, GTF2H4, UCKL1, LSM14B, SLC6A8, TNS2, CROCC,
ARAF, HSF1, ENTREP3, MCOLN1, MUS81, WDTC1, SF3A1, PNPLA7, TLE2, H1-9P, POU2AF3, AC255361.1, USF2, ZNF358, PRKRIP1, TUBGCP6, PLA2G4B, PPT2, ZFYVE19, CNPPD1, MTATP6P1, RP4-669L17.8, MAN2A2, EEFSEC, EVL
